Disease: Charcot-Marie-Tooth disease type 2D
Species: Homo sapiens
Database: Alliance of Genome Resources disease annotations
Description: A Charcot-Marie-Tooth disease type 2 that has material basis in mutation in the GARS1 gene.
Identifier: DOID:0110164
Synonyms: autosomal dominant Charcot-Marie-Tooth disease type 2D; Charcot-Marie-Tooth disease, axonal, Type 2D; Charcot-Marie-Tooth disease, neuronal, Type 2D; Charcot-Marie-Tooth neuropathy, type 2D; CMT2D
Parent terms: is a Charcot-Marie-Tooth disease type 2; is a autosomal dominant disease
Evidence codes: IAGP association of genotype and phenotype; IEA electronic annotation

Associated genes (1):
- GARS1 (glycyl-tRNA synthetase 1): implicated, IAGP | implicated via orthology, IEA based on GRS1 (Sce), Gars1 (Mmu), GlyRS (Dme)
